# Genes with Mutations in Cancer-Associated Resisting to Cell Death

Organism: Homo sapiens
Source: Enrichr library Elsevier Pathway Collection
Set type: genes taking part in a curated pathway
Resource: http://www.transgene.ru/disease-pathways/

Genes (31):
AKT1, BAK1, BAX, BCL2, BCL2L1, BCL2L11, BID, BIRC2, BIRC3, CASP1, CASP10, CASP3, CASP4, CASP5, CASP6, CASP7, CASP8, CTNNB1, DCC, FAF1, FAS, FOXO3, MCL1, MITF, NFKBIA,
NTN1, TNFRSF10A, TNFRSF10B, TNFRSF10C, TP53, WWOX
